# pulmonary edema

Organism: Saccharomyces cerevisiae S288C
Source: Alliance of Genome Resources disease annotations
Evidence codes: IEA electronic annotation

A respiratory failure that is characterized by the accumulation of fluid in the lung tissues causing disturbance of the gas exchange that may lead to respiratory failure.

Associated genes (1):
- AAH1 (adenine deaminase): implicated via orthology, IEA based on Ada (Rno)

Identifier: DOID:11396
Synonyms: Pulmonary Edemas; Wet Lung; Wet Lungs
Parent terms: is a respiratory failure
